Organism: Canis lupus familiaris
Source: Gene Ontology annotations
Aspect: molecular function
Evidence codes: IBA biological aspect of ancestor; IEA electronic annotation

Genes annotated directly (4):
- OTUB1 (OTU deubiquitinase, ubiquitin aldehyde binding 1): enables, IEA
- SENP8 (SUMO peptidase family member, NEDD8 specific): enables, IEA; IBA
- COPS5 (COP9 signalosome subunit 5): enables, IBA
- USP21 (ubiquitin specific peptidase 21): enables, IEA

GO term: deNEDDylase activity
An isopeptidase activity that cleaves NEDD8 from a target protein to which it is conjugated.
Identifier: GO:0019784
Synonyms: NEDD8-specific protease activity
Parent terms: is a ubiquitin-like protein peptidase activity
